Organism: Rattus norvegicus
Source: Gene Ontology annotations
Aspect: biological process
Evidence codes: ISO sequence orthology

Genes annotated directly (1):
- Jam3 (junctional adhesion molecule 3): acts upstream of or within, ISO

GO term: regulation of actin cytoskeleton organization by cell-cell adhesion
Any cell-cell adhesion process that modulates the formation, arrangement of constituent parts, or disassembly of cytoskeletal structures comprising actin filaments and their associated proteins.
Identifier: GO:0090138
Synonyms: regulation of actin cytoskeleton organisation by cell-cell adhesion
Parent terms: is a regulation of actin cytoskeleton organization; is a cell-cell adhesion
